# regulation of asymmetric cell division (GO:0009786)

Organism: Homo sapiens
Source: miEAA, GO Annotations indirect mature

microRNAs (12):
- hsa-miR-128-3p
- hsa-miR-145-5p
- hsa-miR-1470
- hsa-miR-203b-3p
- hsa-miR-335-5p
- hsa-miR-34a-5p
- hsa-miR-412-3p
- hsa-miR-4667-3p
- hsa-miR-642a-5p
- hsa-miR-6734-3p
- hsa-miR-6754-3p
- hsa-miR-7158-3p
